Gene list: MES-OV
Species: Homo sapiens
Database: Enrichr library DepMap CRISPR GeneDependency CellLines 2023
Set type: genes whose CRISPR knockout reduces the fitness of a cancer cell line
Resource: https://depmap.org/

Genes (446):
AARD, AARS2, AASDHPPT, ABHD17A, ACACA, ADAT3, AHCYL1, AIFM1, AKIRIN1, AP1M1, ARF1, ARHGAP11A, ARHGEF7, ARID2, ARPC2, ARPP19, ASH2L, ASPM, ATP23, ATP5ME, ATP5PF, ATP5PO, ATPAF2, ATXN10, BAP1,
BCAR1, BCS1L, BLTP2, BPNT1, BRCA2, C1D, C1QBP, CA5A, CACNB3, CAMLG, CAND1, CARD10, CARM1, CARS2, CCDC12, CCDC137, CDH2, CDK6, CDS2, CENPP, CEP131, CERS2, CHCHD3, CHTF8, CHTOP,
CIAO2A, CIP2A, CIT, CMIP, CNN2, CNOT7, CNTNAP3, COA3, COA5, COA6, COA7, COL1A1, COP1, COQ7, COX18, COX4I1, COX6C, COXFA4, CRK, CS, CTDNEP1, CTNND1, CYB5B, CYB5R4, CYC1,
CYP2A13, DARS2, DCP2, DDA1, DDN, DDX28, DET1, DHX30, DLST, DMRTB1, DNAJC19, DNLZ, DOCK7, DPH1, DPH2, DPH6, DPY30, DUXA, E2F3, EAF1, EARS2, EEFSEC, EFR3A, EGLN1, EGLN2,
EHMT2, ELMO2, EMC1, EMC4, ENO1, ERAL1, ERCC6L, EXTL1, FAM222B, FANCC, FAR2, FARS2, FASN, FASTKD4, FASTKD5, FERMT2, FGFR1OP2, FIS1, FLCN, FOSL1, FOXRED1, GADD45GIP1, GCN1, GET1, GFM1,
GFM2, GJA3, GLRX5, GLUL, GOLGA6L6, GOLGA8R, GOT2, GPAT2, GPATCH1, GPI, GRSF1, GTPBP3, H3-4, HEMK2, HID1, HIGD2A, HIKESHI, HNF1B, HSD17B10, HSD17B12, IBA57, ICE2, IDH3A, IER3IP1, ILK,
IMMT, ISCA1, ITGAV, ITGB5, KCNJ9, KCTD10, KDM8, KIAA2013, KIF14, KIFBP, KMT2D, KRAS, KRT33A, KRTAP5-1, LAMTOR4, LARS2, LCMT1, LENG8, LGALS9, LGALS9B, LIAS, LIG3, LLPH, LMNA, LRRC37A2,
MALL, MAPRE1, MARK2, MAST2, MBTPS2, MCAT, MCMBP, MDH2, MECR, MED19, MED7, METTL1, METTL17, MGAT1, MICOS10, MIMS1, MIOS, MIPEP, MMGT1, MOG, MPV17L2, MRE11, MRM2, MRM3, MRPL11,
MRPL12, MRPL14, MRPL15, MRPL16, MRPL17, MRPL18, MRPL2, MRPL22, MRPL23, MRPL24, MRPL28, MRPL3, MRPL40, MRPL46, MRPL47, MRPL48, MRPL50, MRPL54, MRPL58, MRPL9, MRPS2, MRPS25, MRPS27, MRPS28, MRPS30,
MRPS6, MRPS7, MRPS9, MSL1, MT2A, MTCH2, MTIF2, MTRF1L, MYRF, MZT2A, NAA80, NARS2, NCKAP1, NCOA4, NDE1, NDUFA1, NDUFA10, NDUFA13, NDUFA2, NDUFA6, NDUFA8, NDUFA9, NDUFAF3, NDUFAF5, NDUFAF6,
NDUFAF7, NDUFB11, NDUFB2, NDUFB4, NDUFB5, NDUFB6, NDUFB8, NDUFC1, NDUFS1, NDUFS2, NDUFS3, NDUFS7, NDUFV1, NDUFV2, NFE2L3, NFU1, NFYA, NGRN, NISCH, NME6, NR2C2AP, NSMCE1, NSUN4, NSUN5, NUBPL,
NXT1, OR10H1, OR6C6, OVGP1, OXSM, PAK2, PALB2, PARS2, PAX8, PC, PCNP, PCNX3, PDCD5, PDCL, PDK2, PDSS2, PITRM1, PKN2, PLEKHM1, PLG, PNKP, POC1A, POC1B, POLG, POLG2,
POLQ, POLR1G, POTEM, PPA2, PPARGC1B, PPME1, PPP2R5E, PRDM10, PRDX1, PRORP, PSMG1, PSTK, PTBP1, PTCD1, PTK2, PTPN1, PXN, PYURF, QRSL1, RAB10, RAB7A, RABL2A, RAD51B, RARS2, RBM10,
RCC1L, RELA, REM1, REV3L, REXO2, RHOA, RNASEH2A, RNASEH2C, RNF123, RNF168, RNF25, RNF31, RPRD1B, RPRD2, RPS6KA1, RPUSD4, RRAGA, RRAGC, RRP36, RSPH9, RTRAF, SAMD4A, SAMD4B, SCG5, SDHA,
SEPHS2, SEPSECS, SEPTIN2, SHC1, SIGLEC11, SINHCAF, SLC25A26, SLC3A2, SLC4A7, SLC6A17, SMARCA2, SOCS3, SOWAHC, SPAG5, SPTSSA, SREBF1, SRRM2, SSBP1, SSBP3, SSX5, STARD7, STEEP1, STK11, STK40, STRIP1,
STT3A, SUZ12, TAF1D, TBC1D28, TCERG1, TECR, TEDC1, TEFM, THOC6, TIMM8A, TIPARP, TLN1, TM2D1, TMEM11, TMSB10, TNPO1, TNS3, TOMM70, TPRKB, TRIR, TRMT10C, TRMT61A, TROAP, TRUB2, TSC22D2,
TSEN34, TSLIG3B, TUBB4B, TUBD1, TUBE1, TUFM, TWNK, TXNRD1, UBA5, UBA6, UBE2S, UBE2V1, UBE3D, UFL1, UFM1, UNC45A, UQCC2, UQCC3, UQCRB, UQCRQ, USE1, UTP14A, VCL, VPS16, VPS29,
VPS45, VPS52, VPS54, VTI1B, WARS2, WDR26, WDR4, WWTR1, XRCC2, YEATS2, YTHDF2, ZC3H3, ZFAND5, ZFX, ZNF143, ZNF622, ZNF658, ZNF91, ZNHIT1, ZNRD2, ZSWIM8
